Organism: Homo sapiens
Source: Enrichr library Rummagene signatures
Set type: gene sets mined from supplementary tables of open-access papers
Resource: https://rummagene.com/

Labelled up (394):
MYO1E, TOP2B, CDA, MORN2, SOX4, SLN, RRM2B, FRMD6, DRC9, EIF4E3, APOBEC3B, ZFYVE1, AKR1C3, PIEZO2, TMEM14EP, MXRA7, TRIB1, PTP4A3, PRKG1, SYNC, CCDC69, CCND2, DET1, ZBTB38, EDIL3,
NDRG1, CDIPT, CD82, DDIT3, SAMD5, AHNAK2, PLA2G4C, GALNT5, MICAL2, FAM149B1, AKR1C2, STAT3, TNFRSF9, ZNG1B, BBS9, TRADD, TSHZ2, BCL2L1, GDF15, TGFBI, OLAH, RRAGA, HSD17B4, BBS2, FUCA1,
RAB15, CXCL16, DNAJB2, GULP1, TBCEL, CTSB, RAB43, RBP1, ESM1, WASHC2A, PMEPA1, HDAC9, TOX, CRYAB, CCNYL1, RBL2, ZNG1C, TFDP2, SMIM19, LHPP, HMGCL, TMEM14DP, SCG5, WIPI1, CFAP263,
SLC2A14, TRANK1, MAP4K4, NEFL, NLRP10, FTH1, EEIG1, CYFIP2, SAMD15, ADCK1, ABLIM1, SCN2A, SLC38A7, BCAS3, PDE5A, PHLDA1, IMPACT, ARHGAP27, SESN1, PLA2R1, TP53INP1, RNF187, MMP24, EHHADH, PLD1,
NSG1, SLC22A5, HLCS, TLE1, NHERF1, GNG11, DCAF11, OAS3, GSTM3, ADCYAP1R1, CELA3B, CCDC25, RAB27B, TLN2, GADD45A, ZMAT3, TMEM54, KCNA6, SERPINE2, CCNYL2, SMOX, CEP19, KLHDC2, LOXL4, SLU7,
DDIT4, PARP16, DUSP14, PNPLA8, RPS27L, NUPR1, ACOT4, ATXN3, CAPNS1, TEX9, DRAM1, SYTL5, MAOB, MMP9, CAMK2D, TAP1, DDB2, MIMS1, LRRC23, RNF141, PARVG, FJX1, L1CAM, COL6A3, IFTAP,
SLC2A3, BACH2, ATP6V0D1, KLF6, KDELR3, RAB40A, EDN1, DOCK11, FBXO32, INPP5D, DUSP10, CELA3A, LAMC2, RWDD2B, TMEM255A, CLDN1, HTRA1, ERMARD, SDC3, XIRP1, ZNG1A, PLA2G7, ZNF641, ARL4C, SYNJ2,
NAV3, TMEM14C, DHRS4, TAOK3, KRT6A, GPX4, CAPG, TMEM14B, AGGF1, MANSC1, UFC1, CPEB2, EPB41L4A, MAF, GSTZ1, EPAS1, CAV2, ARHGAP29, WBP1L, PDCD4, BIRC3, FSTL4, BMP4, ZFTRAF1, HEPHL1,
DHRS4L2, WDR45, ETS1, TAPBP, CYB5D2, BABAM2, IGDCC4, JMY, RAB40AL, TMEM229B, NRBP2, PLEKHH1, S100A10, GALNT17, RRAGC, S100A2, SNX2, ZNG1E, EXOC2, USP18, PCDHB14, PARP12, PCDHB11, KRT6C, DOK5,
SAMD9L, KRT17, ZNF585A, CCDC50, CARD11, GRAMD4, AMN1, SLC1A1, KLHL27, MCC, CAV1, UROS, KCNB2, PCDHB12, IGFBP4, LMBR1L, MLYCD, HERC6, BHLHE40, PIK3IP1, ECH1, USP41P, CMBL, MYO6, KCTD18,
TSPAN33, SNX10, PNRC1, RNASEL, KRT6B, DNAI3, SERPINB1, MYO1D, BEX4, PIK3R2, ZNF558, DCAF10, DYSF, SQSTM1, GGPS1, APOBEC3D, DCBLD1, ZNF557, XPC, GUCY1A2, TSPAN5, FDXR, ITGA2, ZNG1F, APOBEC3H,
CCNYL3, MAP3K7CL, SPOCK1, PLK2, PLK3, WASHC2C, GRAMD2B, MOB3B, GPR137B, DHRS4L1, ABITRAM, TBL1XR1, PLAU, ZYG11B, TTLL1, PHLDA3, RNF122, NNMT, CTSF, LBH, APOBEC3F, AK3, LMCD1, ZNF32, RRAGD,
ACTA2, IL1RAP, HECTD3, ABAT, MOXD1, PRICKLE1, YPEL2, ACSS2, TCP11L2, RUNX1, ELFN1, ITGA3, PGM1, FTL, SEMA4F, RNLS, SCEL, RFX5, TRIM21, PINK1, ARMCX1, LAMB3, ALDH6A1, MAP2K5, ASNS,
BCKDHA, KRT75, COMMD7, NCF2, SNAI2, ZNF354A, ZER1, GABARAP, DNAJC28, DOCK8, REEP6, ATOSA, KLHL24, RAB40B, GNPTAB, KLF13, PARP11, SCCPDH, NCK2, ALOX5, CPA4, FAM234A, APOBEC3G, MDM2, GSTM4,
GXYLT2, OPTN, FOSL2, REEP1, PARP14, DAB2, AKR1C4, ZNF585B, CD180, KRT33A, RCAN2, ASS1, SLFN5, PCMTD2, AKR1C1, KDM7A, KLHL5, SLC30A9, GTF3A, MTSS1, PLEKHM1, WDTC1, SRGAP1, RHOBTB1, ZFP36L1,
PARD6G, LPAR5, WNT5B, LRRN1, ANXA4, CCNG1, SEMA7A, FAP, RAP2B, CRMP1, SCP2, SESN3, PTCHD4, CDKN1A, VPS39, TDRD7, KLF5, CZIB, NEK7

Set: PMC2883595-pgen.1000983.s002.xls-Up-genesymbol
Study: PMC2883595
